Integral component of Golgi membrane
Homo sapiens, Enrichr library Jensen COMPARTMENTS

Set type: proteins located in a subcellular compartment
Resource: http://compartments.jensenlab.org/

Genes (55):
A4GALT ACER2 ACER3 B3GNT1 B4GALNT1 B4GALNT2 CHST12 CSGALNACT1 CSGALNACT2 CUX1 ENTPD4 GALNT2 IER3IP1 LARGE1 LFNG LOC100507003 MAN1C1 MFNG PCSK7 QSOX1 QSOX2 RER1 RFNG SAMD8 SGMS1
SGMS2 SLC35B1 SLC35B2 SLC35B3 SLC35B4 SLC39A13 ST3GAL1 ST3GAL2 ST3GAL3 ST3GAL4 ST3GAL5 ST3GAL6 ST6GAL1 ST6GALNAC2 ST8SIA1 ST8SIA2 ST8SIA3 ST8SIA5 ST8SIA6 STEAP2 SYS1 SYT4 TBC1D20 TEX261 TVP23A
TVP23C UBIAD1 UNC50 YIF1A YIF1B
